Organism: Gallus gallus
Source: miEAA, GO Annotations indirect mature

microRNAs (2):
- gga-miR-23b-5p
- gga-miR-199-5p

microRNA set: gap junction channel activity (GO:0005243)
